# FOXK1 (forkhead box K1)

Organism: Homo sapiens
Source: ChEA3 tissue library, upper GI
Content: genes co-expressed with the factor in samples of this tissue

Co-expressed genes (300):
SACK1F, SPATA31H1, C22orf23, TBC1D16, PDXK, TPSD1, PSD4, TFCP2L1, NCR3LG1, HS6ST1P1, BLTP2, CASTOR2, ADCY3, DPP9, KLF13, UST, TPSB2, SETP5, ARAP1, NPM1P14, GDF7, UCK2, GUCY2D, RPL21, RP1-317E23.6,
DENND10P1, TNFRSF17, XXBAC-BPG111L9.8, DUX4L26, PPARGC1B, TRIM25, RP11-177C12.1, CLCP2, AKAP5, DOCK11P1, SPPL2B, RACK1, HMGN1P36, CENPCP1, GS1-124K5.10, ABCF2P1, CH17-39B16.2, AC009506.2, SBF1, AC003682.17, FUNDC2P2, HLA-G, EIF4A2, HOXB1, MTND5P2,
RP11-1166P10.8, GATA2, CMTM4, HES7, PTGES3P1, UBE2D3P2, MGAT5, LLGL1, AMER1, SHC3, SIGLEC1, RPSAP55, RPL3, DENND11, UBAP2, CTBP2P8, ALPK3, TAF1D, C19orf48P, DNAJC5, RP11-345J4.3, DKC1, SLFNL1, TMC5, WBP1,
RP11-311D14.1, RAB11FIP4, CDH16, SRP68, HRNR, IKZF1, MYBPC3, U91328.2, TTLL11, CYP2D6, CCDC85C, EVX2, NDST1, SNHG32, SCAND3, CTC1, MEGF8, MAGED4, UNC5B, HIPK2, PLXNA1, AF131216.1, KREMEN1, RANBP1, RPL7P21,
H2AC7, GNL3, MAPK13, ZMYM2, BTBD7, HTT, SIAE, DDX39B, TATDN2P2, EWSR1, KLHL11, ACAP3, JADE2, NOP53, UBAP2L, P2RY2, DAB2IP, CCAR1, SMURF2, KLHL36, RP11-490H24.5, SH2D5, ARHGEF37, AL590235.1, GRAMD4,
TAGLN2P1, MAP3K9, PZP, MAVS, EEF1A1P5, CSKMT, RP4-576H24.2, ENO1P4, AC009487.6, TMEM94, PHB2, PBX2P1, H2AC17, SLC13A2, BLTP3A, GLTPD2, IGHD, RP1-47A17.1, IL6STP1, RP11-557J10.3, ADCY9, AGO1, MSNP1, UBE4B, SLC25A15,
ARRB1, H4C5, SYPL2, RXRA, VSIG8, ABC13-47488600E17.1, ZNF209P, SYCE1, CTB-187L3.1, NUDT19P5, RABGGTB, AC027612.4, RP11-341D18.5, GTF2IP3, LONRF2P2, IGHV3OR16-13, RP11-198M15.1, RP11-497H16.8, RP11-259G18.1, PRMT3, KHDC1, CRB2, MTHFR, CEACAM3, HNRNPMP1,
RPS27P15, RP5-875O13.7, AC005795.1, CTC-281F24.5, TMPRSS6, CTC-429P9.4, FRG1FP, ATP5F1AP2, C6orf132, RP11-152F13.13, EEF1A1P33, EIF4EBP2, AMBRA1, GNPTAB, RP13-383K5.4, TRPM2, GFI1, DPH3P1, HINT3, ZNF75A, IGF1R, NKX2-8, SLC25A1P5, FAM53B, TMEM107,
PEX26, EDEM1, VMP1, ADGRE4P, H2BC17, SAP30L, CH17-60O17.7, ING5, TPSAB1, MNT, EXTL3, KHNYN, CLIC3, AC003002.4, SDR42E1, MIEF1, CDC5L, SH3TC2, SLC22A23, CTD-2370N5.3, ASB1, FOSL2, RP11-111F16.2, CIBAR1P1, LCE3E,
RP11-603J24.9, AL135787.1, RP11-701H24.9, STIM1, INSL3, TMEM181, ZCCHC14, JRK, ACCS, EEF1A1P6, SERINC4, RP11-347C12.3, KLHDC7A, NOP58, RPL17, IFNLR1, UNC119B, MICALL1, GFOD1, FSD2, ENTPD7, CYP4F11, GOLGA6L17P, KLHL25, PPP1R16B,
CEMIP, GAS2L1, JMJD4, RP11-10G12.2, SHLD2P3, RPL4, CELSR2, ACACA, RP11-424C20.2, AAK1, RP11-561C5.4, PEBP4, TRO, KIF1C, ANKS6, ZFYVE26, MGAT4B, EPAS1, CYB561D1, IRF3, IGLV7-43, CSNK2A2, CAD, A4GALT, ERF,
RPL12P4, ZZEF1, LMTK2, SSTR1, VDR, SPRING1, XYLT1, F5, CCDC134, MEPCE, ATP6V0A4, EIF4A1, DNASE1L2, RP11-872D17.8, CASZ1, TPM3P6, MAST1, GATB, NOP56, NMRK1, OTOP2, PFAS, TAS1R3, H4C16, KCNC3
